# Cer(d18:1/26:0)

Organism: Homo sapiens
Source: Harmonizome dataset HMDB Metabolites of Enzymes
Set type: metabolite
Association: protein-metabolite associations by manual literature curation
Measurement: association by literature curation

Genes (68):
SMPD3, PIGV, CD1B, CD1A, CERS5, PLEKHA8, PIGY, PIGO, UGCG, B3GALT5, GLTP, CD1E, ASAH2B, SGMS1, PIGG, LBP, SMPD1, CERK, SMPD2, PIGZ, GBA2, PLPP1, GM2A, CD1C, ASAH2,
GLTPD2, PIGB, SMPD4, SGMS2, KLRB1, PIGK, ACER2, PIGM, ASAH1, LCT, PLEKHA8P1, PIGA, SPHK1, UGT8, NSMAF, PIGT, SGPL1, PIGN, PIGF, PIGU, PIGQ, PIGX, PIGC, B3GNT5, PIGW,
NPC2, CERS1, ACER1, PLPP2, GBA1, CERT1, GBGT1, CPTP, PIGH, ENPP7, GPAA1, PIGL, PLPP3, PIGP, PIGS, ABCA7, GALC, CD1D

Link: http://www.hmdb.ca/metabolites/HMDB04955
